Organism: Homo sapiens
Source: Harmonizome dataset Pathway Commons Protein-Protein Interactions
Set type: interacting protein
Association: protein-protein associations from low-throughput or high-throughput protein-protein interaction data
Measurement: association by data aggregation

Genes (1042):
ABCA1, ABCA9, ABCB1, ABCF1, ABCF3, ABRA, ACACA, ACACB, ACIN1, ACTB, ACTC1, ACTL6A, ACTR1A, ACTR2, ADAMTS20, ADNP, AFG2A, AFG2B, AGK, AGPAT1, AHNAK, AHNAK2, AIFM2, AJAP1, AKAP8,
AKAP8L, ALPK3, ANAPC1, ANAPC10, ANAPC13, ANAPC16, ANAPC2, ANAPC4, ANAPC5, ANAPC7, ANLN, ANXA11, ANXA7, AP1B1, AP2B1, AP3B1, AP4B1, APBB1IP, APC, API5, APOA1, AQR, ARAP1, ARCN1, ARF4,
ARF5, ARFGAP1, ARFGEF2, ARFIP1, ARG1, ARGLU1, ARHGEF1, ARHGEF2, ARID1A, ARID4B, ARID5B, ARIH2, ASAH1, ATM, ATP5F1C, ATP5PO, ATP6V1D, ATR, ATRX, AURKA, AURKB, BABAM1, BAHCC1, BAZ1A, BCAS2,
BCL7C, BCLAF1, BEGAIN, BICD2, BICRA, BID, BIRC5, BLM, BPTF, BRD10, BRD2, BRD4, BRD7, BRD8, BRIX1, BRWD1, BTAF1, BUB1B, BUB3, BZW1, BZW2, C4A, CACNA1G, CALCOCO1, CALCOCO2,
CALD1, CALU, CAND1, CAPG, CAPZA1, CARD10, CAVIN3, CBFB, CBX3, CCM2L, CCN1, CCNB1, CCNB2, CCNT1, CCT2, CCT3, CCT4, CCT5, CCT6A, CCT7, CCT8, CDC16, CDC20, CDC23, CDC26,
CDC27, CDC42EP1, CDC5L, CDC73, CDCA8, CDK1, CDK12, CDK3, CDK5RAP2, CDK9, CDKN2AIP, CDV3, CENPE, CENPV, CEP170, CEP55, CFAP91, CFL1, CHAF1B, CHD1L, CHD3, CHD4, CHD7, CHD8, CHEK1,
CHERP, CKAP4, CKAP5, CLASP1, CLEC11A, CLINT1, CLP1, CLSTN1, CNBP, CNOT1, CNOT10, CNOT11, CNOT12, CNOT3, CNOT4, CNTN5, COPA, COPB1, COPB2, COPG1, COPG2, COPS3, COPS5, COPS6, CPNE3,
CPSF1, CPSF2, CPSF3, CPSF4, CPSF7, CRK, CROCC, CSE1L, CSF1, CSK, CSMD2, CSTF3, CTBP1, CTNNA1, CTNND1, CTR9, CTTN, CUL1, CWC15, CYBA, CYP2U1, DACT1, DCTN1, DCTN2, DDB1,
DDX1, DDX17, DDX19A, DDX19B, DDX21, DDX23, DDX24, DDX39A, DDX39B, DDX3X, DDX41, DDX42, DDX46, DDX47, DDX5, DDX51, DDX6, DENND3, DENND6B, DEPDC7, DHX15, DHX58, DHX8, DHX9, DIAPH1,
DIAPH3, DIDO1, DIP2B, DIRAS2, DMAP1, DNAH8, DNAJA1, DNAJB12, DNAJC13, DNM1L, DNM2, DOCK1, DOCK2, DOCK5, DOCK8, DPF2, DPM1, DRG1, DSN1, DSP, DTYMK, DUSP15, DYNC1H1, DYNC1LI1, DYNC1LI2,
DYNLRB1, EBNA1BP2, ECT2, EDC4, EEF1A1, EEFSEC, EFTUD2, EHD1, EHD4, EHHADH, EHMT1, EIF2B4, EIF2D, EIF2S1, EIF2S2, EIF2S3, EIF3B, EIF3E, EIF3G, EIF3H, EIF3I, EIF3L, EIF4A1, EIF4A2, EIF4A3,
EIF4EBP1, EIF4G2, EIF5B, ELAVL1, ELF2, ELFN1, ELP1, ENAH, EP400, EPB41L3, EPC1, EPPK1, EPS15L1, EPS8L2, ERAL1, ERBIN, ERCC1, ERCC6L, ERP44, ESPL1, ETF1, ETV3, ETV6, EWSR1, EXOC1,
EXOC2, EXOC3, EXOC4, EXOC5, EXOC7, EXOSC1, EXOSC10, EXOSC6, FAF1, FAF2, FAM117B, FANCD2, FANCI, FANCM, FASN, FASTKD1, FEN1, FERMT1, FERMT3, FGA, FGB, FHOD1, FIP1L1, FLNA, FN1,
FOSL2, FOXC2, FRMD6, FRMPD4, FUBP1, FUS, FYTTD1, FZD10, FZR1, G3BP2, GABRR1, GAPDH, GATAD2A, GATAD2B, GCN1, GEMIN4, GEMIN5, GEMIN6, GFPT1, GMPS, GNA14, GNAS, GNB3, GOLGB1, GPR158,
GPS2, GSDME, GSK3B, GSPT1, GTF2I, GTF3C1, GTF3C2, GTF3C3, GTF3C4, GTF3C5, GTPBP1, GTPBP4, GULP1, H1-1, H2AC4, H2AZ1, H2BC14, H3-3A, HADHB, HAUS7, HBS1L, HCFC2, HDAC1, HDAC2, HDLBP,
HELLS, HIC2, HIP1R, HIRA, HK1, HLTF, HMMR, HNRNPA0, HNRNPA1, HNRNPA2B1, HNRNPA3, HNRNPAB, HNRNPC, HNRNPD, HNRNPF, HNRNPH1, HNRNPK, HNRNPM, HNRNPR, HNRNPU, HOXA10, HOXB5, HP, HSD17B4, HSP90AA1,
HSP90AB1, HSP90B1, HSPA12A, HSPA5, HSPA6, HSPA8, HSPB1, HSPD1, HTATSF1, HUWE1, IGF2BP2, IK, IL16, IL1B, ILF2, ILF3, ILK, IMMT, INCENP, INSM1, INTS1, INTS12, INTS13, INTS3, INTS6,
INTS8, IPO5, IPO7, IPO9, IQGAP1, IQGAP3, ITGAL, ITPK1, JUN, KALRN, KANK2, KANSL1, KARS1, KCNG3, KDM1A, KHDRBS1, KIAA0319, KIF11, KIF12, KIF20B, KIF21A, KIF27, KIF2C, KIF4A, KIFBP,
KIFC1, KLF10, KMT2A, KMT2D, KNL1, KPNA1, KPNA2, KPNB1, KTI12, LAS1L, LBX2, LCN12, LDLRAP1, LENG9, LGALS1, LGALS7B, LIMS1, LMNA, LMNB1, LMO7, LOX, LRP1B, LRRC1, LRRC40, LRRC47,
LRWD1, LUC7L2, LUZP1, MACF1, MAD1L1, MAD2L1, MAGEB10, MAGED2, MAGEE2, MAGI1, MAP1A, MAP2K2, MAP2K3, MAP2K4, MAP2K7, MAP3K1, MAP3K5, MAP3K7, MAP7, MAP7D1, MARK2, MAST4, MATN4, MATR3, MAX,
MBD3, MCF2L2, MCM4, MCTP2, MDN1, MED12, MED12L, MED16, MED4, MELK, METTL13, MFHAS1, MIB1, MIDEAS, MIS12, MLH1, MLKL, MORF4L1, MORF4L2, MPP2, MRE11, MRGBP, MRPL14, MRTFA, MSH2,
MSH6, MTA2, MTA3, MTREX, MTRF1, MUC3A, MUC5AC, MVP, MYBBP1A, MYC, MYH9, MYO15B, MYO18A, MYO1D, MYPN, NACC1, NAIP, NAT10, NAV3, NBN, NCAPD2, NCAPG, NCAPH, NCOR1, NCOR2,
NDC80, NDEL1, NELFB, NELFCD, NF1, NFIC, NFIL3, NFKB2, NIBAN2, NIPBL, NOLC1, NOMO2, NONO, NPC1L1, NPM1, NPR1, NPTX2, NR2C2, NR2F2, NR2F6, NRDC, NRF1, NRG1, NSF, NSL1,
NSUN5, NUCLEOLIN, NUDC, NUDT21, NUF2, NUP107, NUP153, NUP155, NUP37, NUP93, NUP98, OBSCN, ODF2L, OLA1, OPHN1, ORC2, ORC3, OTUD4, OXSR1, PABPC1, PABPN1, PADI2, PAK1, PAK4, PALD1,
PARP1, PARP4, PARVA, PARVB, PAXIP1, PBRM1, PCBP1, PCBP2, PCF11, PCM1, PCNT, PDCD6IP, PDE4D, PDHA2, PDLIM4, PDLIM7, PDS5B, PELO, PELP1, PFDN2, PFKM, PFKP, PGD, PHF20, PHF6,
PHGDH, PHKA2, PIBF1, PICALM, PIGR, PIK3R4, PITX2, PKM, PKN2, PKP3, PLA2G4A, PLEC, PLEKHH1, PLK1, PLOD2, PLRG1, PMF1, PML, PNN, POGZ, POLD1, POLE, POLG, POLR1C, POLR2A,
POLR2E, POLR3A, POLR3D, POLR3E, POP4, PPA2, PPFIA1, PPIP5K2, PPM1D, PPP1CA, PPP2CA, PPP2R1A, PPP2R1B, PPP2R3B, PRCC, PREX2, PRG4, PRKAG1, PRKAR1B, PRKDC, PRP4K, PRPF19, PRPF3, PRPF40A, PRPF6,
PRPF8, PRR11, PRRC2A, PSMA3, PSMC1, PSMC2, PSMC3, PSMC4, PSMC5, PSMC6, PSMD1, PSMD11, PSMD12, PSMD13, PSMD2, PSMD3, PSTPIP2, PTBP1, PTBP2, PTBP3, PUF60, PUM1, PUM2, PURA, PWP1,
QPCTL, RAB11FIP5, RACGAP1, RAD18, RAD21, RAD50, RAE1, RAG1, RALGAPA1, RALY, RANBP2, RANGAP1, RAVER1, RBBP4, RBBP5, RBBP7, RBFA, RBFOX2, RBM10, RBM14, RBM15, RBM17, RBM39, RBM4, RBM45,
RBM7, RBMX, RCN1, RCOR1, RDH12, RFC2, RFC3, RFC4, RFC5, RFX1, RFX5, RFX7, RIF1, RIMS2, RING1, RIOK1, RNF130, RNF17, RNF2, RNF32-DT, ROCK2, RPL12, RPL13, RPL19, RPL22,
RPL23A, RPL24, RPL26L1, RPL3, RPL31, RPL36, RPL4, RPL7A, RPL8, RPLP0, RPP30, RPRD2, RPS13, RPS14, RPS16, RPS18, RPS19, RPS2, RPS21, RPS25, RPS27L, RPS3, RPS6KA4, RPS6KB2, RRBP1,
RRM1, RRP1B, RTCB, RUNX1, RUNX2, RUVBL1, RUVBL2, RXRB, SACS, SAMD9L, SART1, SBNO2, SCAF8, SCRIB, SCYL2, SDF4, SDHA, SEC11C, SEC23A, SEC23B, SEC24C, SEC31B, SEH1L, SENP3, SEPTIN7,
SEPTIN9, SERPINA1, SERPINH1, SETX, SF3A1, SF3A2, SF3A3, SF3B1, SF3B2, SF3B3, SF3B4, SFI1, SFPQ, SGF29, SGO2, SH3RF1, SHANK2, SHC1, SHE, SHOC2, SHROOM3, SIN3A, SIPA1L3, SLC25A10, SMARCA2,
SMARCA5, SMARCAD1, SMARCB1, SMARCC1, SMARCC2, SMARCD1, SMARCE1, SMC1A, SMC2, SMC3, SMC4, SMC6, SMCHD1, SMN2, SMTN, SMYD4, SNAP29, SNAPC4, SNAPIN, SND1, SNRNP200, SNRNP40, SNRNP70, SNRPA, SNRPA1,
SNRPB2, SNRPD1, SNRPD2, SNRPD3, SNRPE, SNRPF, SNUPN, SNW1, SNX12, SNX19, SNX2, SPATA31H1, SPC24, SPC25, SPEN, SPTAN1, SPTBN1, SQOR, SQSTM1, SREK1, SRP19, SRP54, SRP68, SRP72, SRRM1,
SRRM2, SRSF1, SRSF11, SRSF2, SRSF3, SRSF4, SRSF5, SRSF6, SRSF7, SSUH2, ST6GALNAC6, STAB1, STAG1, STAG2, STAT3, STK24, SUCLG1, SUCLG2, SUGT1, SUMO1, SUPT16H, SUPV3L1, SVIL, SYMPK, SYNCRIP,
SYNE1, TAF12, TAF15, TAF2, TAF5L, TAF9, TANC2, TAOK1, TARDBP, TBL1XR1, TBL2, TCP1, TDG, TENM2, TEX2, TF, THAP1, THOC1, THOC2, THRAP3, TIAL1, TLN1, TLN2, TMEM131L, TMOD3,
TMPO, TMPRSS11A, TNFAIP2, TNFRSF18, TNPO1, TNR, TNS2, TOX4, TPH1, TPP1, TPR, TPX2, TRABD2A, TRAK1, TRAP1, TRIM21, TRIM28, TRIM29, TRIM5, TRIP12, TRIP13, TRMT1L, TRPM1, TRRAP, TRUB1,
TSG101, TTBK2, TTK, TUBA1C, TUBA3E, TUBA4A, TUBB, TUBB1, TUBB3, TUBB4B, TUBB6, TUBG1, TUBGCP2, TUBGCP3, TUBGCP4, TUFM, TWF1, TXN, U2AF1, U2AF2, U2SURP, UBA1, UBA5, UBA52, UBC,
UBE2M, UBE2N, UBE2Q1, UBE2S, UBL4A, UBN1, UBR5, UBTF, UCHL5, UMPS, UNC45A, UPF1, UPF2, UQCRFS1, USO1, USP10, USP24, USP36, USP39, USP48, VASP, VIM, VPS33A, VPS33B, VPS36,
VPS51, VRK1, WAPL, WDFY3, WDR18, WDR33, WDR5, WIPF1, WIZ, WRNIP1, XKRX, XPNPEP3, XPO5, XPO6, XRCC6, XRN2, XYLT1, YAF2, YBX3, YEATS4, YLPM1, YTHDC2, YWHAE, YY1, ZBTB18,
ZBTB40, ZBTB7C, ZC3H18, ZC3H7B, ZC3HC1, ZFHX3, ZNF106, ZNF326, ZNF354B, ZNF541, ZNF586, ZNF638, ZNF703, ZNF740, ZW10, ZWINT, ZZEF1

Set: BUB1
BUB1 mitotic checkpoint serine/threonine kinase. This gene encodes a serine/threonine-protein kinase that play a central role in mitosis. The encoded protein functions in part by phosphorylating members of the mitotic checkpoint complex and activating the spindle checkpoint. This protein also plays a role in inhibiting the activation of the anaphase promoting complex/cyclosome. This protein may also function in the DNA damage response. Mutations in this gene have been associated with aneuploidy and several forms of cancer. Alternate splicing results in multiple transcript variants. [provided by RefSeq, Jul 2013] (NCBI Entrez Gene Database, 699)
Link: http://www.ncbi.nlm.nih.gov/gene/699
